Gene list: neil1
Organism: Homo sapiens
Source: Harmonizome dataset GeneRIF Biological Term Annotations
Set type: biological term
Association: gene-biological term associations from literature-supported statements describing functions of genes
Measurement: association by literature curation
nei endonuclease VIII-like 1 (E. coli). This gene is a member of the Nei endonuclease VIII-like gene family which encodes DNA glycosylases. The encoded enzyme participates in the DNA repair pathway by initiating base excision repair by removing damaged bases, primarily oxidized pyrimidines. Multiple transcript variants encoding different isoforms have been found for this gene. [provided by RefSeq, Feb 2012] (NCBI Entrez Gene Database, 79661)

Genes (17):
ERCC1, HUS1, MYO1E, NEIL3, NEIL2, MUTYH, PARP1, ERCC4, RAD1, PCNA, FEN1, ERCC6, NEIL1, WRN, NTHL1, RAD9A, TYMS
